# kinase inhibitor activity

Organism: Homo sapiens
Source: Gene Ontology annotations
Aspect: molecular function
Evidence codes: IBA biological aspect of ancestor; IDA direct assay; IEA electronic annotation; IMP mutant phenotype; ISS sequence or structural similarity; NAS non-traceable author statement; TAS traceable author statement

Binds to and stops, prevents or reduces the activity of a kinase.

Genes annotated directly (7):
- SOCS3 (suppressor of cytokine signaling 3): enables, ISS (part of cell surface receptor signaling pathway via JAK-STAT; has input JAK1); ISS (part of cell surface receptor signaling pathway via JAK-STAT; has input JAK1; directly negatively regulates protein tyrosine kinase activity) PMID:12754505
- RHOH (ras homolog family member H): enables, IDA PMID:11809807
- SOCS1 (suppressor of cytokine signaling 1): enables, ISS; IEA
- GCKR (glucokinase regulator): enables, IDA PMID:14627435; TAS; IBA; IEA
- LRP6 (LDL receptor related protein 6): enables, IMP PMID:16365045
- PPP2R5A (protein phosphatase 2 regulatory subunit B'alpha): contributes to, IMP (has input SPHK1) PMID:21075214
- AHSG (alpha 2-HS glycoprotein): enables, NAS PMID:12203945

Further genes annotated to more specific terms (91):
AKT1, AKT1S1, ANKLE2, ANKRD42, ATAD3A, CAMK2N1, CAMK2N2, CASP3, CAV1, CDKN1A, CDKN1B, CDKN1C, CDKN2A, CDKN2B, CDKN2C, CDKN2D, CEP43, CIB1, CIT, DEPTOR, DNAJC3, DUS2, DUSP19, DUSP22, DUSP3,
GMFB, GMFG, GPRC5B, GSKIP, GSTP1, HEXIM1, HEXIM2, HSPA5, HSPB1, HTRA2, HYAL2, IBTK, INCA1, INKA1, INKA2, ITPRIP, KAT2B, LILRB4, MACROH2A1, MAPK8IP1, MBIP, NCK1, NOLC1, NPM1, PAK1IP1,
PARVA, PJA2, PKIA, PKIB, PKIG, PPEF2, PPP1R1B, PPP5C, PREX1, PREX2, PRKAG2, PRKAR1A, PRKAR1B, PRKAR2A, PRKAR2B, PRKCH, PRKRIP1, PTPRB, PTPRC, PYDC1, QARS1, RAB13, RACK1, RASIP1, RPTOR,
SFN, SH3BP5, SMCR8, SNCA, SPRED1, SPRED2, SPRY1, SPRY2, SPRY3, SPRY4, TAOK3, TESK1, TRIB1, TRIB3, YWHAB, YWHAG

Identifier: GO:0019210
Parent terms: is a enzyme inhibitor activity; is a kinase regulator activity
Child terms with annotated genes: protein kinase inhibitor activity (94)
